Structure: longitudinal muscle cell
Species: Drosophila melanogaster
Database: Alliance of Genome Resources curated wild-type expression
Description: Any muscle cell (FBbt:00005074) that is part of some longitudinal muscle (FBbt:00058313).
Identifier: FBbt:00000480
Parent terms: is a embryonic/larval hypodermal muscle cell; part of longitudinal muscle
Child terms with annotated genes: muscle cell of lateral longitudinal muscle 1 (9); ventral longitudinal muscle cell (30); mesothoracic longitudinal muscle cell (5); metathoracic longitudinal muscle cell (4); A1-7 longitudinal muscle cell (29)

Genes expressed here (3):
- CAP (CAP): (embryonic stage 16, immunohistochemistry) PMID:23293294
- robo1 (roundabout 1): (embryonic stage 15, immunohistochemistry) PMID:14651924; (embryonic stage 14, immunohistochemistry) PMID:14651924; 1 more
- tey (teyrha-meyrha): (embryonic stage, in situ reporter)

Further genes annotated to more specific terms (32):
ago, cact, CaMKII, caps, CG6867, Csp, dl, Drl-2, Ip6k, kn, ko, Kr, l(3)A6-3-56, l(3)H94, mtSSB, nau, NetB, nSyb, NT1, Poxm, Ptx1, sd, Sema5c, shakB, side-VI,
spz5, Sulf1, Tl, Trap1, TyrRII, vg, Wnt4
